Organism: Homo sapiens
Source: ChEA3 tissue library, heart
Content: genes co-expressed with the factor in samples of this tissue

Co-expressed genes (300):
TPTE2P5, MATN1, BCDIN3D, IQUB, ZNF267, C5orf34, TPH1, MED6, LINC03040, RPL13AP25, AMZ1, H1-12P, ALG14, CHEK2P2, UBE2Q2P16, CCDC13, APOBEC3F, GPR61, SUGT1P2, GANC, RP11-174O3.3, FADD, RP11-96L14.7, FUT4, RTL1,
RP11-74C1.2, CROCC2, CSNK2A3, ZNF727, LINC02881, TZMP1, RAB40A, ZSCAN5A, LLNLF-187D8.1, SETMAR, LRRC8B, ZNF816, RP11-727A23.1, PTPN22, CSNK1G1, TPTE2P2, RP3-454G6.2, ARHGEF38, ANKRD20A7P, EEF1DP7, CTD-2666L21.1, ALX3, CD27, BCAS1, TRGV3,
TAOK1, LA16C-306E5.2, ZC3H10, SUZ12P1, SLITRK5, AGAP14P, YTHDF3, TSTD3P, PRIM2, RP3-449O17.1, RNASE7, IFT70B, PZP2P, RASGRF1, PIGBOS1, PCED1B, RPL23AP53, FAM91A1, EFR3B, ZNF322, MBLAC1, NOL10, ZFAT, FBXL13, ARHGAP11B,
RP11-27I1.4, ANKRD30BP2, MS4A15, SLC24A4, NKAPP1, ZNF433, FGL1, ZNF550, TIMM23B, CASP8AP2, PLA2G15, BPI, MRPS31P4, RCL1, UBXN8, POLR1HASP, HCAR3, RP11-1023L17.1, RPS9P1, ODAD1, IGSF22, PARGP1, ZNF286B, CT62, RP11-113D6.10,
PDXDC2P, CCDC148, CDYL2, OAZ3, GLUD1P3, RNF32, CD99P1, AC093642.5, DNAAF4, FSTL5, AC092835.2, ATP6V0D2, CREB1, ADH6, ZNF518A, ZMYND10, LINC00680, PRPF18, EXO5, HOXA3, CH17-270A2.2, SYNJ2BP-COX16, IQCH, VDAC1P8, SERHL2,
NBPF3, RP11-467J12.4, RP11-611O2.3, MISFA, RP11-206L10.8, ZNF57, SCAMP1, ZNF701, STRIP1, NFATC3, ZBTB45P1, AC027682.1, SMAD1, LRRC77P, ZNF718, ZCCHC18, BMS1P2, KLRA1P, FSIP1, RP11-1277A3.2, ELOA, GDF7, DGCR5, BMS1P4, ZNF442,
ZNF137P, FHAD1, ANXA2R, SLC50A1, SUGT1, DCP1A, CTD-3088G3.8, SRP54-AS1, MYB, SUGT1P1, RP5-1099D15.1, CEP164P1, CTTNBP2NL, BPHL, ST7, PDPK2P, PDPR, RP11-353N4.5, LINC00674, C14orf93, ENO4, HSD3BP5, HPD, RP11-453E17.3, GRM3,
RP11-834C11.7, OBI1, KCNJ13, RP11-295P9.13, RP5-1021I20.4, CTD-2116N17.1, ALG10, HCG27, SMG1P6, TMED6, RP11-1223D19.2, ALG1L2, RP11-275F13.3, CYP4F11, RP11-303G3.6, JRK, MRPL35P3, FAM216A, RPS4XP16, FAM231D, RP11-848P1.9, ASS1P10, RP11-456N14.6, WDR89, CLUHP3,
BMS1, ANKRD20A2P, ACMSD, RP11-407P15.1, SMURF2P1, RPSAP41, ABCB1, C10orf143, C20orf204, H3-7, ULK4P2, CFAP47, GS1-114I9.3, STPG4, INHCAP, MGAM2, RP11-495P10.10, SLC30A5, AC156455.2, TNFRSF13C, ATP6AP1L, LINC03124, AC108938.5, HAPSTR1, ATP2C2,
KIF27, SAPCD1, PPP1R2, KRTAP5-11, UBE2Q2P1, SLC13A4, PA2G4P4, PTCHD3P1, SUGT1P3, RP11-55J15.2, H2BP2, OR7E13P, GHRL, PCBP2P1, SYT16, GRM5, RPL13AP6, OR7E126P, ERLEC1P1, HSPA14, PLGLB2, BMS1P22, CYP27B1, ANOS2P, GUSBP1,
C3orf86P, OR2A1, OR2C3, CDR1, CWC15, SLC16A6, ATE1OSP, CATSPERZ, RP11-553K23.2, CTD-2547E10.6, FBXW10B, ROCK1, RPL23AP18, RP11-763B22.7, RP11-343C2.9, RP11-613H2.1, GJA9, ZNF705EP, KIZ, VPS11, MUC5B, PARG, PFN1P6, RP11-403I13.4, PSCA,
RP11-6B6.3, PDXDC1, CYP4F2, CELF6, RRN3P2, C4BPA, DPYS, FAM86FP, NLRP11, RP11-50E11.2, MKRN3, BMS1P7, AC010547.9, UGT2B7, FAM91A3P, NPM1P23, BRI3BP, FAM3D, AC007389.1, RP11-177B4.1, AC018804.6, DFFBP1, RP11-195F19.5, IQANK1, RP11-145E5.5

Transcription factor: HDX (highly divergent homeobox)
